Pathway: BIOCARTA_EIF4_PATHWAY
Species: Homo sapiens
Database: MSigDB C2, Enrichment Map gene sets

Genes (21):
- EIF4A2 (eukaryotic translation initiation factor 4A2)
- PIK3R1 (phosphoinositide-3-kinase regulatory subunit 1)
- EIF4EBP1 (eukaryotic translation initiation factor 4E binding protein 1)
- PTEN (phosphatase and tensin homolog)
- PRKCA (protein kinase C alpha)
- EIF4E (eukaryotic translation initiation factor 4E)
- MAPK14 (mitogen-activated protein kinase 14)
- GHR (growth hormone receptor)
- PRKCB (protein kinase C beta)
- PDK2 (pyruvate dehydrogenase kinase 2)
- MAPK1 (mitogen-activated protein kinase 1)
- MTOR (mechanistic target of rapamycin kinase)
- EIF4G2 (eukaryotic translation initiation factor 4 gamma 2)
- MAPK3 (mitogen-activated protein kinase 3)
- IRS1 (insulin receptor substrate 1)
- EIF4G1 (eukaryotic translation initiation factor 4 gamma 1)
- RPS6KB1 (ribosomal protein S6 kinase B1)
- PDPK1 (3-phosphoinositide dependent protein kinase 1)
- PABPC1 (poly(A) binding protein cytoplasmic 1)
- EIF4A1 (eukaryotic translation initiation factor 4A1)
- PIK3CA (phosphatidylinositol-4,5-bisphosphate 3-kinase catalytic subunit alpha)
